Kinase: MAP3K3 (mitogen-activated protein kinase kinase kinase 3)
Organism: Homo sapiens
Source: KEA3, HIPPIE library
Content: binding partners from HIPPIE

Interacting proteins (189):
ACTG1, ACTN4, AIFM1, AKAP8L, ALK, ATP5F1A, BAG2, BAG5, BIRC2, BRCA1, C1QBP, CAD, CAPZA1, CAPZB, CBY1, CCDC6, CCM2, CCND1, CCT2, CCT3, CCT4, CCT5, CCT6A, CCT7, CCT8,
CDC37, CFL2, CHUK, CLTC, COPS5, CORO1C, CPVL, DBN1, DDB1, DLG1, DNAAF10, DNAJA1, DNAJB1, DNAJB4, DNAJC7, EEF1A2, EGFR, EPPK1, FAS, FLNA, FUS, GAB1, GAPDH, GLRX3, GNAI2,
GNAI3, GNB1, GNB2, GTF2I, HAX1, HSP90AA1, HSP90AB1, HSPA2, HSPA4, HSPA5, HSPA6, HSPA8, HSPA9, IARS1, IKBKB, IKBKG, IP6K3, IQGAP1, IQGAP2, IRAK1, KIFC3, KRAS, LIMA1, LONP1, LYN,
MAP2K3, MAP2K4, MAP2K5, MAP2K7, MAP3K2, MAP3K3, MAP3K5, MAP3K7, MAPK1, MAPK3, MARK2, MARS1, MATR3, MBP, MCC, MPRIP, MTOR, MYH10, MYH9, MYL12A, MYL6, MYLK2, MYO1A, MYO1B, MYO1C,
MYO1D, MYO6, NBR1, NEDD4, NEDD4L, NFKBIA, NUDC, PDRG1, PFDN1, PFDN2, PFDN4, PFDN5, PFDN6, PHGDH, PICALM, PIH1D1, PKM, PLOD1, PPP1CA, PPP1CC, PPP1R12A, PPP2CA, PPP2R1A, PPP2R1B, PPP2R5A,
PPP2R5D, PRKACA, PRKCD, PRKDC, PYGM, RAI14, RCAN1, RIPK1, RPAP3, RPL23, RPS16, RPS27, RPS27A, RPS27L, RUVBL2, S100A7, S100A8, SCIN, SCO2, SCRIB, SEC16A, SINHCAF, SLC25A5, SLC25A6, SMARCC2,
SPAG9, SPTBN1, SQSTM1, ST13, STUB1, SUGT1, TCP1, TFG, TIMM50, TMOD3, TOM1L1, TRAF6, TRAF7, TUBA1A, TUBA1C, TUBA3C, TUBB2B, TUBB3, TUBB4A, TUBB6, UACA, UBA52, UBB, UBL4A, URI1,
UXT, VBP1, VIM, VWF, WNK1, XIAP, XPO1, XPOT, YWHAB, YWHAG, YWHAH, YWHAQ, YWHAZ, ZBTB16
